RCC10RGB
Homo sapiens, Enrichr library DepMap CRISPR GeneDependency CellLines 2023

Set type: genes whose CRISPR knockout reduces the fitness of a cancer cell line
Resource: https://depmap.org/

Genes (312):
ABHD17A, ABHD2, ACHE, ACOT12, ADSS2, AKIRIN1, ALG5, AMY2A, ANKRD22, AP1G2, APH1A, APOBEC3B, AQP7, ARHGAP11A, ARPC5, ARRB1, ARRDC2, ASCC3, ATP23, ATP5MC2, ATP5MG, ATP5MK, AURKAIP1, B4GALT3, BMP8B,
BNIP3, BRD2, BRMS1, BTBD9, C18ORF21, CA11, CBX3, CCDC12, CCL21, CCT6B, CD276, CDC42EP2, CDK6, CDX4, CEACAM6, CHKA, CIAO2A, CITED4, CKS2, CLEC4F, CLK2, CLSTN1, CLTCL1, CNOT2, COA5,
COASY, COG4, COG6, COIL, COMMD6, CORO6, CPAMD8, CRX, CS, CSH2, CTC1, DDA1, DDN, DNAJA1, DNAJC30, DNM3, DPM2, DPM3, DUXA, E2F1, EAF1, ECHDC2, EEFSEC, EFNA3, EIF4H,
EMC1, EMC4, EPAS1, EPOP, ERCC1, ERI2, EXTL2, FAM229A, FAM89B, FANCI, FANCM, FAR2, FERMT2, FGFBP3, FGFR1OP2, FLII, FLOT2, FOXO3, FOXO3B, GATAD2A, GCSH, GNAQ, GOLGA6B, GOLGA6L6, GOLGA8N,
GPI, GPX8, H1-2, H1-4, H2AC25, H2AC7, H2AC8, H3C4, H4C7, HAP1, HAPSTR1, HCFC1R1, HDHD3, HEATR6, HIF1AN, HJV, HNF1B, HNRNPA0, HNRNPA1, HNRNPA2B1, HNRNPUL2, HOXA9, HOXC13, HSF1, IGFBP3,
ILK, INHBE, INTS15, ITGAV, KDM8, KIF18B, KIF22, KIF2C, KMT5B, KRTAP19-7, LAGE3, LAMTOR4, LBX2, LGALS9B, LLPH, LMNA, LRRC37A2, LRRC37A3, LRRTM1, LST1, LTF, MANF, MAP3K11, MDM2, MED10,
METTL15, MEX3A, MIB1, MIOS, MIP, MIX23, MRPL19, MRPL9, MRPS30, MSRB1, MT1G, MT1X, MTMR6, MYCBPAP, MYL7, MYO18A, MYRF, MZF1, MZT2A, NCLN, NCOA4, NDUFS3, NEMF, NFE2L3, NIPA2,
NISCH, NOL3, NPEPPS, NSMCE2, NUDT16L1, NUDT17, OR4D1, OR4K1, OR6C6, OS9, OTUB1, PAN2, PAPPA, PAQR6, PARN, PCED1B, PDCD5, PDZD4, PF4, PI4KB, PIAS4, PIGH, PKN2, PLAC9, POC1B,
PODXL, POLE4, PPM1N, PPP1R1A, PPP1R3E, PPP2R5B, PPP4R3A, PPTC7, PRAMEF18, PRDM10, PROCA1, PRRC2A, PSAT1, PSTK, PTBP1, PTGES3, PTK2, PTMS, RAB11A, RAB6A, RABL2A, RAC3, RASSF4, RAVER2, RBM10,
RCC1L, RCOR2, RELA, RFWD3, RGP1, RHOC, RHOF, RHPN1, RILP, RIN1, RMND5A, RNASE13, RPP25L, RRP36, RSPH9, RSRC2, SAMD4B, SCYL1, SDHAF1, SEPHS2, SEPSECS, SETD5, SGK1, SHC3, SIGMAR1,
SIRT7, SLC25A28, SLC25A38, SLC2A1, SLC33A1, SLC4A5, SMS, SMUG1, SNAP29, SNRNP48, SPIC, SPMAP1, SPPL2C, SPTSSA, STAMBP, STK40, SUZ12, TACC3, TAF1D, TBC1D10C, TDP2, TECR, TEDC2, TFAP4, TGFBRAP1,
TKT, TLN1, TMEM167A, TNS3, TOX4, TRIM46, TRIM71, TRPM4, TSPYL1, TTC22, TWF1, UBE2H, UBE2O, UBE2Z, UFM1, UNC50, UQCC2, UQCC3, UQCRQ, USP18, VCPKMT, VMAC, VMO1, VPS54, VTI1B,
WASHC3, WDR26, WNK4, XAGE3, XYLT2, YLPM1, ZACN, ZBTB24, ZFC3H1, ZFP36L1, ZNF486, ZNF593
